# Arterial Injury

Organism: Homo sapiens
Source: Rat Genome Database disease ontology annotations
Evidence codes: ISO sequence orthology

Damage to an artery caused by blunt force, penetrating trauma, or iatrogenic manipulation.

Genes annotated directly (5):
- CCR5 (C-C motif chemokine receptor 5): ISO PMID:22292067
- MAP3K5 (mitogen-activated protein kinase kinase kinase 5): ISO PMID:14638553
- MMP9 (matrix metallopeptidase 9): treatment, ISO PMID:22552115
- PDCD4 (programmed cell death 4): ISO PMID:20357187
- RAPGEF3 (Rap guanine nucleotide exchange factor 3): ISO PMID:18689492

Further genes annotated to more specific terms (71):
DUSP1, MYH9, HEY2, SCGB1A1, H19, HEYL, CCNA2, SP1, MYC, AGTR1, PPARG, PTGIS, SLIT2, TGFBR1, PDGFD, ITGB3, KLF4, PTPN1, CBL, MMP3, SERPINE1, IL18, RANGAP1, MIR223, PCNA,
CSF3, PARP1, MIR145, SPON2, PPARGC1A, CFLAR, CCN2, PLAT, TGFB3, GC, SERPINF1, ACTA2, VWF, IGF1, TFPI2, NOTCH2, FOXO3, GP6, NOTCH1, ITGAV, POSTN, MMP2, SMAD3, CCL2, TAGLN,
ICAM1, CSF1R, PTPN11, PCSK5, ACVR1, HP, JAG1, IGF1R, ALOX12, HEY1, HDAC4, PCMT1, AGER, NONO, CARMN, TGFBR2, NOTCH3, ROBO1, NOS3, IL1RN, TGFB1

Identifier: DOID:9002056
Synonyms: arterial injuries; artery injuries; artery injury
Parent terms: is a vascular disease
Child terms with annotated genes: Carotid Artery Injuries (71); Aortic Injuries (2)
